nitric-oxide synthase activity
Drosophila melanogaster, Gene Ontology annotations

Catalysis of the reaction: L-arginine + n NADPH + n H+ + m O2 = citrulline + nitric oxide + n NADP+.

Identifier: GO:0004517
Synonyms: nitric oxide synthase activity
Parent terms: is a oxidoreductase activity, acting on paired donors, with incorporation or reduction of molecular oxygen, NAD(P)H as one donor, and incorporation of one atom of oxygen
Aspect: molecular function
Evidence codes: IBA biological aspect of ancestor; IDA direct assay; IEA electronic annotation; IMP mutant phenotype; ISS sequence or structural similarity

Genes annotated directly (1):
- Nos (Nitric oxide synthase): enables, IDA PMID:7568075; IMP PMID:7568075; IEA; IBA; 2 more
